Organism: Homo sapiens
Source: DisGeNET, all sources
Class: Neoplastic Process

Score 0.1 to 0.3 (1):
AFP

Score below 0.1, mostly text-mined (67):
GPC3, IGHV1-12, CTNNB1, POU5F1, MIR371A, POU5F1P3, POU5F1P4, TNFRSF8, CDX2, KRT7, RPE65, SLC22A3, SOX2, UVRAG, HMGA2, TP63, CKAP4, CD274, SALL4, NANOG, AKT1, B2M, BMP2, RUNX3, TNFSF8,
CGA, CGB3, NKX2-5, CTLA4, EGFR, ESR1, NR5A1, GATA3, GATA6, HTC2, KIT, KPNA2, MCL1, MMP7, MUC1, NUCLEOLIN, POMC, PTEN, PTPN13, MOK, SNRPN, SRY, SSRP1, ZEB1, TP53,
VIM, ZBTB16, EOMES, UTF1, GDF3, KIF20B, SPRY2, LEFTY1, NES, PADI4, DNMT3L, INTS13, PRDM14, SOX17, CGB5, CGB8, MIR122

Disease: Yolk Sac Tumor
UMLS: C0014145
